ALANINE
Homo sapiens, DGIdb

Targets (5):
- ABAT (4-aminobutyrate aminotransferase): TTD
- GPRC6A (G protein-coupled receptor class C group 6 member A): agonist; GuideToPharmacology
- SLC38A1 (solute carrier family 38 member 1): GuideToPharmacology
- SLC38A2 (solute carrier family 38 member 2): GuideToPharmacology
- SLC38A4 (solute carrier family 38 member 4): GuideToPharmacology
